# trans, trans-farnesyl diphosphate biosynthetic process

Organism: Escherichia coli K-12
Source: Gene Ontology annotations
Aspect: biological process
Evidence codes: IMP mutant phenotype

The chemical reactions and pathways resulting in the formation of 2-trans,6-trans-farnesyl diphosphate from prenyl diphosphate.

Genes annotated directly (1):
- ispA (geranyl diphosphate/farnesyl diphosphate synthase): acts upstream of or within, IMP PMID:2676985

Identifier: GO:0045337
Synonyms: farnesyl diphosphate anabolism; farnesyl diphosphate biosynthesis; farnesyl diphosphate formation; farnesyl diphosphate synthesis
Parent terms: is a phospholipid biosynthetic process; is a terpenoid biosynthetic process; is a farnesyl diphosphate metabolic process; is a dimethylallyl diphosphate metabolic process
